# cardiac valve regurgitation

Organism: Mus musculus (genes given as human orthologs)
Source: Harmonizome dataset MPO Gene-Phenotype Associations
Set type: phenotype
Association: gene-phenotype associations from phenotyping studies of knockout mice
Measurement: association by various assays depending on phenotype

the backward reflux of blood through a cardiac valve, due to insufficiency caused by disease, aging or congenital malformation (Mammalian Phenotype Ontology, MP_0009384)

Genes (16):
ARSB, CITED2, EGFR, EPHA3, ERBB3, FGFRL1, GATA4, GJA1, HEY2, IDUA, KLF3, LOX, MUS81, NFATC1, PLCE1, SEMA3C

Link: http://www.informatics.jax.org/searches/Phat.cgi?id=MP:0009384
